Organism: Danio rerio
Source: Gene Ontology annotations
Aspect: biological process
Evidence codes: IBA biological aspect of ancestor; IEA electronic annotation; ISS sequence or structural similarity

Genes annotated directly (2):
- rbm24a (RNA binding motif protein 24a): involved in, ISS
- zc3h14 (zinc finger CCCH-type containing 14): involved in, IEA; IBA

Genes annotated directly: involved in, IBA (4):
carhsp1, fxr1, pum1, csdc2b

Genes annotated directly: involved in, IEA (8):
- mettl16 (methyltransferase 16, N6-methyladenosine)
- samd4a (sterile alpha motif domain containing 4A)
- samd4b (sterile alpha motif domain containing 4B)
- sb:cb81 (sb:cb81)
- zfp36l1a (ZFP36 like 1 zinc finger CCCH-type a)
- zfp36l2 (ZFP36 like 2 zinc finger CCCH-type)
- zgc:114130 (zgc:114130)
- zgc:162730 (zgc:162730)

Further genes annotated to more specific terms (65):
- ago2 (argonaute RISC catalytic component 2)
- ago3b (argonaute RISC catalytic component 3b)
- alkbh5 (alkB homolog 5, RNA demethylase)
- cnot1 (CCR4-NOT transcription complex, subunit 1)
- cnot2 (CCR4-NOT transcription complex, subunit 2)
- cnot3a (CCR4-NOT transcription complex, subunit 3a)
- cnot4a (CCR4-NOT transcription complex, subunit 4a)
- cnot6l (CCR4-NOT transcription complex subunit 6 like)
- cnot7 (CCR4-NOT transcription complex, subunit 7)
- cnot9 (CCR4-NOT transcription complex subunit 9)
- dazl (deleted in azoospermia like)
- dcp1a
- dcps (decapping enzyme, scavenger)
- dicer1 (dicer 1, ribonuclease III)
- dis3l2 (DIS3 like 3'-5' exoribonuclease 2)
- dnd1 (DND microRNA-mediated repression inhibitor 1)
- elavl1a (ELAV like RNA binding protein 1a)
- elavl1b (ELAV like RNA binding protein 1b)
- elavl4 (ELAV like RNA binding protein 4)
- fastk (Fas activated serine/threonine kinase)
- fastkd1 (FASTK mitochondrial RNA regulator 1)
- fastkd2 (FASTK mitochondrial RNA regulator 2)
- fastkd3 (FASTK mitochondrial RNA regulator 3)
- fastkd4 (FASTK mitochondrial RNA regulator 4)
- fastkd5 (FASTK mitochondrial RNA regulator 5)
- gdnfa (glial cell derived neurotrophic factor a)
- helz (helicase with zinc finger)
- hnrnpa0a (heterogeneous nuclear ribonucleoprotein A0a)
- igf2bp1
- igf2bp2a
- igf2bp2b
- igf2bp3
- larp1 (La ribonucleoprotein 1, translational regulator)
- larp1b (La ribonucleoprotein 1B)
- meioc (meiosis specific with coiled-coil domain)
- mettl14 (methyltransferase 14, N6-adenosine-methyltransferase non-catalytic subunit)
- mettl3 (methyltransferase like 3)
- mov10b.1 (Mov10 RNA helicase b, tandem duplicate 1)
- mov10b.2 (Mov10 RNA helicase b, tandem duplicate 2)
- nocta (nocturnin a)
- noctb (nocturnin b)
- pabpn1l (PABPN1 like, cytoplasmic)
- pan2 (poly(A) specific ribonuclease subunit PAN2)
- pan3 (poly(A) specific ribonuclease subunit PAN3)
- parn (poly(A)-specific ribonuclease (deadenylation nuclease))
- patl1
- patl2 (PAT1 homolog 2)
- pde12 (phosphodiesterase 12)
- plekhn1 (pleckstrin homology domain containing N1)
- qkia (QKI, KH domain containing, RNA binding a)
- rbm24b (RNA binding motif protein 24b)
- rc3h1b (ring finger and CCCH-type domains 1b)
- tent4a (terminal nucleotidyltransferase 4A)
- tent4b (terminal nucleotidyltransferase 4B)
- tent5aa (terminal nucleotidyltransferase 5Aa)
- tent5c (terminal nucleotidyltransferase 5C)
- tent5d (terminal nucleotidyltransferase 5D)
- tut1 (terminal uridylyl transferase 1, U6 snRNA-specific)
- tut4 (terminal uridylyl transferase 4)
- tut7 (terminal uridylyl transferase 7)
- vip (vasoactive intestinal peptide)
- ybx1 (Y box binding protein 1)
- ythdf2 (YTH N6-methyladenosine RNA binding protein F2)
- zc3h12aa (zinc finger CCCH-type containing 12Aa)
- zc3h12ab (zinc finger CCCH-type containing 12Ab)

GO term: regulation of mRNA stability
Any process that modulates the propensity of mRNA molecules to degradation. Includes processes that both stabilize and destabilize mRNAs.
Identifier: GO:0043488
Parent terms: is a regulation of RNA stability; is a regulation of mRNA catabolic process
Child terms with annotated genes: regulation of mitochondrial mRNA stability (6); mRNA stabilization (23); mRNA destabilization (44); regulation of nuclear-transcribed mRNA catabolic process, deadenylation-dependent decay (11); regulation of 3'-UTR-mediated mRNA stabilization (3)
